GUCAGGC
Rattus norvegicus, miEAA, miRBase Seed family mature

microRNAs (2):
rno-miR-344g, rno-miR-344b-5p
